# positive regulation of secretion

Organism: Rattus norvegicus
Source: Gene Ontology annotations
Aspect: biological process
Further genes annotated only to more specific terms: 432
Evidence codes: IEA electronic annotation; ISO sequence orthology; ISS sequence or structural similarity

Any process that activates or increases the frequency, rate or extent of the controlled release of a substance from a cell or a tissue.

Genes annotated directly (2):
- Acsl3 (acyl-CoA synthetase long-chain family member 3): involved in, ISO
- Rhbdd1 (rhomboid domain containing 1): involved in, ISO; ISS PMID:22624035

Genes annotated directly: involved in, IEA (4):
- Adora1 (adenosine A1 receptor)
- Adora2a (adenosine A2a receptor)
- Adora2b (adenosine A2B receptor)
- Adora3 (adenosine A3 receptor)

Identifier: GO:0051047
Synonyms: up regulation of secretion; up-regulation of secretion; upregulation of secretion
Parent terms: is a regulation of secretion; is a positive regulation of transport
Regulates: positively regulates secretion
Child terms with annotated genes: positive regulation of peptide secretion (159); positive regulation of gamma-aminobutyric acid secretion (7); positive regulation of icosanoid secretion (22); positive regulation of renal sodium excretion (3); positive regulation of saliva secretion (4); positive regulation of mucus secretion (12); positive regulation of pancreatic juice secretion (4); positive regulation of bile acid secretion (1); positive regulation of lactation (20); positive regulation of secretion by cell (397)
